endothelial cell-matrix adhesion
Mus musculus, Gene Ontology annotations

The binding of an endothelial cell to the extracellular matrix via adhesion molecules.

Identifier: GO:0090673
Parent terms: is a cell-matrix adhesion
Aspect: biological process
Evidence codes: IMP mutant phenotype

Genes annotated directly (2):
- Adamts9 (ADAM metallopeptidase with thrombospondin type 1 motif 9): involved in, IMP (occurs in brain microvascular endothelial cell) PMID:20093484
- Pecam1 (platelet/endothelial cell adhesion molecule 1): acts upstream of or within, IMP (occurs in kidney epithelial cell) PMID:17563397
